Organism: Homo sapiens
Source: DisGeNET, all sources
Class: Pathologic Function

Score 0.3 or more (1):
- CYP17A1 (cytochrome P450 family 17 subfamily A member 1)

Score 0.1 to 0.3 (36):
AKT2, CAV1, ERCC6, FOS, FSHB, GNAS, NR3C1, SNHG14, LHB, LIPE, MSH5, NDN, PLIN1, PPARG, PRLR, RPS6KA3, SNRPN, MKRN3, HERC2, AIP, USP8, H6PD, MKRN3-AS1, STUB1, AGPAT2,
NPAP1, BSCL2, MAGEL2, FANCM, CIDEC, PWAR1, CAVIN1, SNORD115-1, CISD2, PWRN1, SNORD116-1

Disease: Oligomenorrhea
UMLS: C0028949
